Organism: Danio rerio
Source: Gene Ontology annotations
Aspect: biological process
Evidence codes: IGI genetic interaction; IMP mutant phenotype

Genes annotated directly (11):
- gldc (glycine decarboxylase): acts upstream of or within, IMP PMID:36551976
- wtip (WT1 interacting protein): acts upstream of or within, IGI with ZFIN:ZDB-MRPHLNO-110614-5, ZFIN:ZDB-MRPHLNO-130117-3 PMID:23213452; IMP PMID:23213452
- vangl2 (VANGL planar cell polarity protein 2): acts upstream of or within, IMP PMID:23213452
- slc20a1a (solute carrier family 20 member 1a): acts upstream of or within, IMP PMID:32850778
- tbx20 (T-box transcription factor 20): acts upstream of or within, IMP PMID:16672335
- nr6a1a (nuclear receptor subfamily 6, group A, member 1a): acts upstream of or within, IGI with ZFIN:ZDB-GENO-260415-5 PMID:41733738; IGI with ZFIN:ZDB-GENO-260415-6 PMID:41733738; IMP PMID:41733738
- nr6a1b (nuclear receptor subfamily 6, group A, member 1b): acts upstream of or within, IGI with ZFIN:ZDB-GENO-260415-5 PMID:41733738; IGI with ZFIN:ZDB-GENO-260415-6 PMID:41733738
- nphp4 (nephronophthisis 4): acts upstream of or within, IGI with ZFIN:ZDB-MRPHLNO-080929-3 PMID:21498478; IMP PMID:21498478; IGI with ZFIN:ZDB-MRPHLNO-110908-2, ZFIN:ZDB-MRPHLNO-110908-4 PMID:21596840; IMP PMID:21596840
- nog3 (noggin 3): acts upstream of or within, IMP PMID:21596840
- slc12a3 (solute carrier family 12 member 3): acts upstream of or within, IMP PMID:25401745
- invs (inversin): acts upstream of or within, IGI with ZFIN:ZDB-MRPHLNO-110808-1 PMID:21498478

GO term: cloaca development
The process whose specific outcome is the progression of the cloaca over time, from it's formation to the mature structure. The cloaca is the common chamber into which intestinal, genital and urinary canals open in vertebrates.
Identifier: GO:0035844
Synonyms: cloacal development
Parent terms: is a animal gross anatomical part developmental process; part of urogenital system development; part of digestive tract morphogenesis
